fasciculation of sensory neuron axon (GO:0097155)
Homo sapiens, miEAA, GO Annotations indirect mature

microRNAs (79):
hsa-let-7a-5p, hsa-let-7b-5p, hsa-let-7c-5p, hsa-let-7d-5p, hsa-let-7e-5p, hsa-let-7f-5p, hsa-let-7g-5p, hsa-let-7i-5p, hsa-miR-106a-5p, hsa-miR-106b-5p, hsa-miR-10a-5p, hsa-miR-10b-5p, hsa-miR-1255a, hsa-miR-1255b-5p, hsa-miR-130b-3p, hsa-miR-132-3p, hsa-miR-143-5p, hsa-miR-16-5p, hsa-miR-17-5p, hsa-miR-1911-3p, hsa-miR-193b-3p, hsa-miR-202-3p, hsa-miR-204-5p, hsa-miR-20a-5p, hsa-miR-20b-5p,
hsa-miR-21-5p, hsa-miR-211-5p, hsa-miR-22-5p, hsa-miR-26b-5p, hsa-miR-3124-3p, hsa-miR-3129-3p, hsa-miR-3180-5p, hsa-miR-320a-3p, hsa-miR-335-5p, hsa-miR-3609, hsa-miR-361-5p, hsa-miR-3937, hsa-miR-4275, hsa-miR-4277, hsa-miR-4436b-5p, hsa-miR-4446-5p, hsa-miR-4458, hsa-miR-4500, hsa-miR-4645-5p, hsa-miR-4673, hsa-miR-4733-3p, hsa-miR-4735-5p, hsa-miR-4755-5p, hsa-miR-4796-3p, hsa-miR-484,
hsa-miR-490-5p, hsa-miR-498-5p, hsa-miR-5006-3p, hsa-miR-5011-3p, hsa-miR-505-3p, hsa-miR-519a-3p, hsa-miR-519b-3p, hsa-miR-519c-3p, hsa-miR-519d-3p, hsa-miR-526b-3p, hsa-miR-548ah-5p, hsa-miR-548ao-5p, hsa-miR-548ax, hsa-miR-548az-5p, hsa-miR-548t-5p, hsa-miR-5583-5p, hsa-miR-5584-3p, hsa-miR-592, hsa-miR-597-5p, hsa-miR-605-5p, hsa-miR-615-3p, hsa-miR-623, hsa-miR-6744-5p, hsa-miR-676-5p, hsa-miR-6832-3p,
hsa-miR-7844-5p, hsa-miR-92a-3p, hsa-miR-93-5p, hsa-miR-98-5p
